negative regulation of monoatomic ion transmembrane transport (GO:0034766)
Mus musculus, miEAA, GO Annotations indirect mature

microRNAs (2):
mmu-miR-186-5p mmu-miR-694
